Organism: Homo sapiens
Source: MSigDB 2026.2.Hs, Human Phenotype Ontology

Members (27):
- AIRE (autoimmune regulator)
- AXIN2 (axin 2)
- CDH3 (cadherin 3)
- CILK1 (ciliogenesis associated kinase 1)
- EDAR (ectodysplasin A receptor)
- EDARADD (EDAR associated via death domain)
- EVC (EvC ciliary complex subunit 1)
- EVC2 (EvC ciliary complex subunit 2)
- GJB6 (gap junction protein beta 6)
- GTPBP2 (GTP binding protein 2)
- HOXC13 (homeobox C13)
- IFT122 (intraflagellar transport 122)
- IFT43 (intraflagellar transport 43)
- IKBKG (inhibitor of nuclear factor kappa B kinase regulatory subunit gamma)
- ITPR3 (inositol 1,4,5-trisphosphate receptor type 3)
- KREMEN1 (kringle containing transmembrane protein 1)
- MBTPS2 (membrane bound transcription factor peptidase, site 2)
- NECTIN1 (nectin cell adhesion molecule 1)
- NECTIN4 (nectin cell adhesion molecule 4)
- NFKBIA (NFKB inhibitor alpha)
- NLRP1 (NLR family pyrin domain containing 1)
- ORAI1 (ORAI calcium release-activated calcium modulator 1)
- PKP1 (plakophilin 1)
- SMARCAD1 (SNF2 related chromatin remodeling ATPase with DExD box 1)
- TP63 (tumor protein p63)
- WDR35 (WD repeat domain 35)
- WNT10A (Wnt family member 10A)

Gene list: HP_ECTODERMAL_DYSPLASIA
Ectodermal dysplasia. Ectodermal dysplasia is a group of conditions in which there is abnormal development of the skin, hair, nails, teeth, or sweat glands. [https://orcid.org/0000-0002-0736-9199]
Exact source: HP:0000968
